# 2-acylglycerol O-acyltransferase activity

Organism: Drosophila melanogaster
Source: Gene Ontology annotations
Aspect: molecular function
Evidence codes: IGI genetic interaction

Catalysis of the reaction: acyl-CoA + 2-acylglycerol = CoA + diacylglycerol.

Genes annotated directly (1):
- Dgat2 (Diacylglycerol O-acyltransferase 2): enables, IGI with UniProtKB:Q3SYC2 PMID:40442407

Identifier: GO:0003846
Parent terms: is a acylglycerol O-acyltransferase activity
